# inviable swollen spheroid vegetative cell

Organism: Schizosaccharomyces pombe
Source: PomBase single-locus phenotype annotations

A cell morphology phenotype observed in the vegetative growth phase of the life cycle in which a cell is inviable, is shaped in the form of a spheroid, and has a larger volume than normal. In a swollen cell, both length and diameter may be greater than normal, although the cell is only considered elongated if the length:diameter ratio is also greater than normal.

Genes whose perturbation gives this phenotype (1):
- rga4 (Rho-type GTPase-activating protein Rga4): rga4delta (deletion, microscopy) PMID:11737264

Further genes annotated to more specific terms (3):
- bgs1 (primary septum and spore wall linear 1,3-beta-glucan synthase catalytic subunit Bgs1)
- orb6 (serine/threonine protein kinase Orb6)
- paa1 (serine/threonine protein phosphatase PP2A scaffold subunit Paa1)

Identifier: FYPO:0002190
Synonyms: inviable enlarged volume spheroid vegetative cell; inviable swollen rounded vegetative cell; inviable swollen spheroid cell during vegetative growth; inviable, increased spheroid vegetative cell volume; lethal; swollen spheroid vegetative cell
Parent terms: is a swollen spheroid vegetative cell; is a inviable swollen vegetative cell with abnormal cell shape; is a inviable spheroid vegetative cell
Child terms with annotated genes: inviable swollen septated spheroid vegetative cell (2); inviable swollen spherical vegetative cell (1)
